Organism: Mus musculus
Source: Gene Ontology annotations
Aspect: molecular function
Evidence codes: IDA direct assay; IEA electronic annotation

Genes annotated directly (4):
- Amy2a1: enables, IEA
- Amy1: enables, IDA PMID:6163812; IEA
- Mgam (maltase-glucoamylase): enables, IDA PMID:12150962
- Amy2a5: enables, IDA PMID:6163812; IEA

GO term: amylase activity
Catalysis of the hydrolysis of amylose or an amylose derivative.
Identifier: GO:0016160
Parent terms: is a hydrolase activity, hydrolyzing O-glycosyl compounds
Child terms with annotated genes: alpha-amylase activity (3)
